disabled
Homo sapiens, Harmonizome dataset GeneRIF Biological Term Annotations

Set type: biological term
Association: gene-biological term associations from literature-supported statements describing functions of genes
Measurement: association by literature curation

Genes (20):
AKT1, ATM, ATR, CDKN2A, DAB1, DAB2, DAXX, DLG1, EFNA3, FGF23, GSTT1, IDO1, LRP2, MECP2, MIR187, RASSF1, SHANK3, TGFB1, TNFRSF1A, TP53
